phospholipid scramblase activity (GO:0017128)
Caenorhabditis elegans, WormEnrichr library GO Molecular Function AutoRIF

Set type: genes linked to the term through PubMed papers that mention both

Genes (13):
- scrm-1 (Phospholipid scramblase)
- dnpp-1 (Aspartyl aminopeptidase)
- wah-1 (Pyr_redox_2 domain-containing protein)
- slcr-46.3 (Proton-coupled folate transporter)
- rab-5 (small monomeric GTPase)
- chat-1 (CDC50 family protein chat-1)
- rme-1 (Dynamin-type G domain-containing protein)
- tat-2 (Phospholipid-transporting ATPase)
- tat-1 (Phospholipid-transporting ATPase tat-1)
- ced-7 (ABC transporter ced-7;ABC transporter domain-containing protein)
- rab-10 (Ras-related protein Rab-10)
- pssy-1 (Phosphatidylserine synthase)
- T16G12.1 (Putative aminopeptidase-2)
